Relations of Saccharomyces cerevisiae TAF9 in curated interaction databases, through Pathway Commons

TAF9 interacts with ADA2 (IntAct/BioGRID) [PMID 9674426, 9885573, 12446794, 14718168, 15506919, 15657442 and 7 more]; CCR4 (BioGRID) [PMID 29158339]; CCT4 (IntAct) [PMID 21734642]; CCT5 (IntAct/BioGRID) [PMID 21734642]; CCT8 (IntAct/BioGRID) [PMID 21734642]; CHC1 (IntAct/BioGRID) [PMID 21734642]; CHD1 (BioGRID) [PMID 15647753]; DSN1 (BioGRID) [PMID 21107429]; EAF1 (IntAct) [PMID 16429126]; ELP2 (BioGRID) [PMID 12052880]; ELP3 (BioGRID) [PMID 12052880]; ELP4 (BioGRID) [PMID 12052880]; ELP6 (BioGRID) [PMID 12052880]; FAS1 (IntAct) [PMID 21734642]; GAR1 (IntAct) [PMID 21734642]; GGA2 (IntAct/BioGRID) [PMID 21734642]; HAP2 (IntAct) [PMID 21179020]; MCM6 (IntAct) [PMID 21734642]; MED4 (IntAct) [PMID 16429126]; MED6 (IntAct) [PMID 16429126]; MRC1 (IntAct/BioGRID) [PMID 21734642]; MTG1 (IntAct) [PMID 21734642]; NAB2 (BioGRID) [PMID 19840948]; NET1 (IntAct) [PMID 21734642]; NOP58 (IntAct) [PMID 21734642].
TAF9 interacts with POP1 (BioGRID) [PMID 12052880]; RPL30 (IntAct/BioGRID) [PMID 21734642]; RTN1 (IntAct) [PMID 21734642]; SAE2 (IntAct/BioGRID) [PMID 21734642]; SFI1 (IntAct) [PMID 21734642]; SGF29 (IntAct/BioGRID) [PMID 12052880, 15506919, 16429126, 16554755, 21734642, 25441028 and 2 more]; SLF1 (BioGRID) [PMID 22271760]; SNU13 (IntAct) [PMID 21734642]; SSA1 (IntAct) [PMID 19536198, 21734642]; SSA2 (IntAct) [PMID 19536198]; TAF1 (IntAct/BioGRID) [PMID 8962109, 10788514, 11585915, 11805826, 12052880, 12138208 and 9 more]; TAF10 (IntAct/BioGRID) [PMID 9674426, 9885573, 10788514, 11533254, 11805826, 11940675 and 10 more]; TAF11 (IntAct/BioGRID) [PMID 10788514, 12052880, 12138208, 15060133, 16429126, 16554755 and 2 more]; TAF12 (IntAct/BioGRID) [PMID 9674426, 9885573, 10788514, 11473260, 12052880, 12138208 and 10 more]; TAF13 (IntAct/BioGRID) [PMID 10788514, 11805826, 12052880, 12138208, 15448131, 16429126 and 3 more]; TAF2 (IntAct/BioGRID) [PMID 10788514, 12052880, 12138208, 16429126, 21734642, 27587401]; TAF3 (IntAct/BioGRID) [PMID 10788514, 12052880, 12138208, 16429126, 16554755, 21734642]; TAF4 (IntAct/BioGRID) [PMID 7667272, 10788514, 11473260, 12052880, 12138208, 12582245 and 4 more]; TAF5 (IntAct/BioGRID) [PMID 9488488, 9674426, 9844640, 9885573, 10788514, 11585915 and 12 more]; TAF6 (IntAct/BioGRID) [PMID 9674426, 9885573, 10688190, 10788514, 11283351, 11473260 and 12 more]; TAF7 (IntAct/BioGRID) [PMID 10788514, 12052880, 12138208, 16429126, 16554755, 21734642]; TAF8 (IntAct/BioGRID) [PMID 10788514, 12052880, 12138208, 16429126, 21734642]; TIF1 (IntAct) [PMID 21734642]; TRA1 (IntAct/BioGRID) [PMID 9885573, 12052880, 12446794, 15506919, 15831453, 16429126 and 3 more]; TRM1 (IntAct) [PMID 21734642].
TAF9 interacts with YAP1 (IntAct) [PMID 16429126].
TAF9 is in a complex with ADA2 (IntAct) [PMID 10422263, 12186975, 14681455, 14718168, 15260971, 15647753 and 1 more]; CHD1 (IntAct) [PMID 10422263, 12186975, 14681455, 14718168, 15260971, 15647753 and 1 more]; SGF29 (IntAct) [PMID 10422263, 12186975, 14681455, 14718168, 15260971, 15647753]; TAF1 (IntAct) [PMID 12093743, 14681455]; TAF10 (IntAct) [PMID 10422263, 12093743, 12186975, 14681455, 14718168, 15260971 and 2 more]; TAF11 (IntAct) [PMID 12093743, 14681455]; TAF12 (IntAct) [PMID 10422263, 12093743, 12186975, 14681455, 14718168, 15260971 and 2 more]; TAF13 (IntAct) [PMID 12093743, 14681455]; TAF2 (IntAct) [PMID 12093743, 14681455]; TAF3 (IntAct) [PMID 12093743, 14681455]; TAF4 (IntAct) [PMID 12093743, 14681455]; TAF5 (IntAct) [PMID 10422263, 12093743, 12186975, 14681455, 14718168, 15260971 and 2 more]; TAF6 (IntAct) [PMID 10422263, 12093743, 12186975, 14681455, 14718168, 15260971 and 2 more]; TAF7 (IntAct) [PMID 12093743, 14681455]; TAF8 (IntAct) [PMID 12093743, 14681455]; TRA1 (IntAct) [PMID 10422263, 12186975, 14681455, 14718168, 15260971, 15647753 and 1 more].